TG(22:5(4Z,7Z,10Z,13Z,16Z)/22:4(7Z,10Z,13Z,16Z)/o-18:0)
Homo sapiens, Harmonizome dataset HMDB Metabolites of Enzymes

Link: http://www.hmdb.ca/metabolites/HMDB55084
Set type: metabolite
Association: protein-metabolite associations by manual literature curation
Measurement: association by literature curation

Genes (34):
PNLIP DGAT2 CPT1A DGAT1 CD36 PNPLA4 CES1 MGLL LIPA CETP APOA4 MOGAT1 CPT2 LIPC LIPE SLC27A1 PNLIPRP2 PLB1 CEL LIPG APOB MTTP PNLIPRP1 MOGAT3 APOE
LIPF LPL APOA5 CPT1B APOA1 APOC3 MOGAT2 P4HB PNPLA3
